Pathway: Ubiquitin–Proteasome Pathway
Species: Mus musculus
Database: SMPDB, Enrichment Map gene sets
Identifier: SMP0063816
Note: members projected from human orthologs

Genes (27):
Psmd4, Ubc, Psmb4, Psmb7, Psma1, Uba1, Psmc4, Psmd13, Psmb3, Psma3, Psmc3, Psmb5, Stub1, Psma7, Psmb6, Ubd, Psmb2, Psmc1, Psma5, Psma2, Psmc5, Psma6, Ube2e1, Psmc2, Psma4,
Psmb1, Psmc6
